# Distal Tubule Cells

Organism: Homo sapiens
Source: Enrichr library PanglaoDB Augmented 2021
Set type: marker genes of a cell type
Resource: https://panglaodb.se/

Genes (137):
ABCA13, ABO, ACE2, ACOT11, ADGRF1, ADGRF5, ALDH1L1, AQP2, AQP7, ATP10B, ATP1B1, ATP5MK, AVPR2, BAZ2B, BBOX1, CACNA1D, CALB1, CDH16, CDKL5, CFTR, CLCNKB, CLDN16, CLDN8, CLIP1, CLMN,
CMYA5, CNKSR3, COBL, COBLL1, COL28A1, CPEB4, CWH43, CXCL14, CYP3A5, DEFB1, EGF, EHF, ELF3, EMX1, EPB41L4A, ESRRG, EXPH5, FGD4, FMO2, FRK, FUT3, FXYD2, GDA, GGT6, GRHL2,
GSTO2, HOXD8, INSR, ITGB6, ITGB8, IYD, JAG1, KCNJ1, KCNJ16, KL, KLHL3, KLK1, LARP1B, LHX1, LPP, MACC1, MAP7, MROH7, MUC15, MUC20, MUC4, MYH14, MYO5B, NEBL, NIPSNAP2,
NPHS2, PATJ, PCK1, PDZD2, PGAM2, PIGR, PIK3C2G, PKHD1, PLA2G4F, PLA2R1, PLD1, PLEKHA5, PPARA, PPARGC1A, PROM2, PTPN3, PVALB, RASSF6, RBM47, RHCG, RSPH3, SACK1F, SCIN, SCNN1A, SCNN1G,
SGMS2, SLC12A3, SLC13A2, SLC16A7, SLC22A12, SLC22A2, SLC22A6, SLC22A8, SLC34A2, SLC3A1, SLC44A4, SLC5A1, SLC5A8, SLC60A1, SLC8A1, SOSTDC1, SPTLC3, STON2, SULT1C2, TFCP2L1, TFRC, THRB, TMEM174, TMEM213, TMEM52B,
TMPRSS2, TMPRSS4, TRHDE, TRPM6, TRPM7, TSC22D2, UMOD, UROC1, VDR, WNK1, WNK4, ZBTB7C
